Disease: Sandhoff disease
Species: Homo sapiens
Database: GenCC gene-disease validity submissions
Identifier: MONDO:0010006

Genes (1):
- HEXB (hexosaminidase subunit beta): definitive (autosomal recessive, Ambry Genetics); definitive (autosomal recessive, ClinGen) PMID:7550345 PMID:8789434; strong (autosomal recessive, Genomics England PanelApp); strong (autosomal recessive, Labcorp Genetics (formerly Invitae)) PMID:268800 PMID:7550345; 4 more
